Organism: Homo sapiens
Source: Enrichr library ClinVar 2025
Set type: genes associated with a disease
Resource: https://www.ncbi.nlm.nih.gov/clinvar/

Genes (9):
- NPPA (natriuretic peptide A)
- SMAD4 (SMAD family member 4)
- COL4A1 (collagen type IV alpha 1 chain)
- PSEN2 (presenilin 2)
- APP (amyloid beta precursor protein)
- TREX1 (three prime repair exonuclease 1)
- HTRA1 (HtrA serine peptidase 1)
- POLGARF (POLG alternative reading frame)
- DIAPH1 (diaphanous related formin 1)

Gene list: VASCULAR DEMENTIA
